# fractures

Organism: Homo sapiens
Source: Harmonizome dataset GeneRIF Biological Term Annotations
Set type: biological term
Association: gene-biological term associations from literature-supported statements describing functions of genes
Measurement: association by literature curation

Genes (53):
SPP1 AR CASR ESR2 CYP19A1 APOE ESR1 ALPL FGFR1 BMP2 GDF5 COL1A2 CELA3B TNFSF11 IL6 VDR CHRD PPARG BGLAP LGR4 PLS3 PLOD2 NOG FKBP10 MTHFR
TRPV4 CER1 WNT16 CRP FLT3 WNT10B GPR68 TNFRSF11B SHBG PLCL1 PON1 COL1A1 SOST SPTBN1 THRA FABP3 ADIPOQ NR1D1 TGFB1 TNFSF10 GHR GREM1 GC SP1 LRP6
TIMP2 LRP5 PTH
